GO term: peptide lactyltransferase (ATP-dependent) activity
Species: Sus scrofa
Database: Gene Ontology annotations
Description: Catalysis of the reaction: lactate + ATP + L-lysyl-[protein] = N(6)-lactoyl-L-lysyl-[protein]+ AMP + diphosphate. Can also act on free lactate.
Identifier: GO:0141207
Synonyms: peptide lactyltransferase (ATP dependent) activity
Parent terms: is a ligase activity, forming phosphoric ester bonds; is a catalytic activity, acting on a protein
Aspect: molecular function
Evidence codes: IEA electronic annotation

Genes annotated directly (2):
- AARS1 (alanyl-tRNA synthetase 1): enables, IEA
- AARS2 (alanyl-tRNA synthetase 2, mitochondrial): enables, IEA
